Organism: Sus scrofa
Source: Gene Ontology annotations
Aspect: biological process
Evidence codes: IEA electronic annotation

Genes annotated directly (1):
- LEF1 (lymphoid enhancer binding factor 1): involved in, IEA

GO term: positive regulation of cell proliferation in bone marrow
A process that activates or increases the frequency, rate or extent of cell proliferation in the bone marrow.
Identifier: GO:0071864
Synonyms: positive regulation of bone marrow cell proliferation; up regulation of cell proliferation in bone marrow; up-regulation of cell proliferation in bone marrow; upregulation of cell proliferation in bone marrow
Parent terms: is a positive regulation of cell population proliferation; is a regulation of cell proliferation in bone marrow
Regulates: positively regulates cell proliferation in bone marrow
